short temporal bone squamous part
Mus musculus, Mouse Genome Informatics, Mammalian Phenotype annotations of single-gene genotypes

length reduction of the anterosuperior portion of the temporal bone that is thin, scale-like, and translucent and forms part of the lateral wall of the cranial vault

Identifier: MP:0008430
Synonyms: decreased squamosal bone length; reduced squamosal bone length; short squamosal bone; short squamous bone; short squamous part of temporal bone; short squamous temporal bone
Parent terms: is a small temporal bone squamous part

Genes whose perturbation gives this phenotype (2):
- Six1 (sine oculis-related homeobox 1): Six1<tm1Mair>/Six1<tm1Mair> PMID:12834866
- Twist1 (twist basic helix-loop-helix transcription factor 1): Twist1<tm1Bhr>/Twist1<+> PMID:17868088; Twist1<tm1Bhr>/Twist1<tm2Bhr> PMID:17868088
